NAMALWA
Homo sapiens, Enrichr library DepMap CRISPR GeneDependency CellLines 2023

Set type: genes whose CRISPR knockout reduces the fitness of a cancer cell line
Resource: https://depmap.org/

Genes (529):
RHOA, AGPAT1, RGP1, VPS53, COX5B, AAR2, PFAS, SLC7A11, OGFR, ABHD17A, COQ2, H2AC7, PGM3, DDX28, METTL17, UBE2K, TUBD1, COA5, ADSS2, CAND1, IRF4, DCPS, ACD, UFC1, PGM5,
SLC25A1, PMM2, GOT2, DDX1, CIAO2A, PRKAA1, SLC6A8, DLST, CHTF18, LGALS9B, CAD, CNPY2, ZRANB2, TRNAU1AP, POLG2, MICOS13, CASC3, ADAT2, KEAP1, ZC3H3, MXRA7, LIPT2, MED13, DYNC1LI1, HCN2,
ENDOG, SLC4A7, SDHAF1, TXNRD1, STRIP1, PARS2, MRPS2, DEFB129, CD79B, CLK2, MRPL11, SMS, MSL1, UCHL5, ADAM11, ZNF468, NARS2, MRE11, CWF19L1, TEDC1, MRPL47, TMEM41B, VAPA, CACNB3, TSC1,
MYBL2, XRCC1, PCYT2, BIRC6, ARMC6, HAPLN2, PPA2, THOC6, IMPDH2, METTL1, CREBBP, DSCC1, PDCD6IP, MRPL50, TRMT61A, COX16, DPY30, COA7, CITED4, API5, CD19, KCNJ9, C16orf86, DSTN, DHODH,
EMC6, EHMT2, MRPL54, SLC25A41, LRP8, ENO1, YJEFN3, ASPM, MCMBP, ARID1A, BCS1L, MMGT1, KDSR, CUL2, GART, PRUNE1, LHX4, CWC25, FASTKD5, SLX4, GATC, UQCRQ, MRPL46, OR10C1, EIF5B,
ARHGAP27, SDHA, CDS2, COA3, GATB, ATP13A1, CYC1, DROSHA, UBE2J2, FAM25A, PPP4R3A, MYB, DOLK, IRF2BP1, GADD45GIP1, MLX, MTRF1L, GANAB, PFDN4, WDR59, TRUB2, TSFM, AK2, KDM5C, PI4KB,
MRPS7, YWHAG, PNKP, HNRNPH3, G6PD, MRPL44, TIPE2, RUNX1, KPNA2, UMPS, RNASEH2B, CNOT11, ENPP7, KAT7, MRPS27, CDIN1, LINS1, SSH2, CBFB, HNRNPA1L2, ERAL1, TAFAZZIN, TMX2, GET1, TFPT,
CDK2AP1, HARS2, CD300C, PRKRIP1, CHKA, ISCA1, GLRX5, MRPS17, VEZT, MRPS26, UBE2V1, POU2AF1, RARS2, UBE2Q1, GP1BB, C1QTNF6, ITPK1, SNRNP48, CXXC1, COG4, NSUN4, PRPF39, HEXIM1, PHF12, CCND3,
FAF2, LAMTOR4, PPM1N, CEP43, LAGE3, FIS1, TFB1M, TRMT6, ATP1B3, NSMCE2, PDCL3, RNF40, EARS2, DLD, MRPL12, BLTP2, RICTOR, AIFM1, COIL, QRSL1, ACSL4, SYK, SREK1, NSMCE4A, REV3L,
MIOS, CMIP, DHX35, RABL2A, INTS14, KMT2D, BTAF1, VPS54, CEP55, STK11, DARS2, CBLL1, HAPSTR1, MRPS18B, TRMT10C, MRPS35, MTG1, ATIC, ZFP36L2, PRAMEF18, UBE3D, PCBD2, TOMM70, MRPS6, POU2F1,
SKIC2, MED10, LGALS9, TENT4B, MTHFD1, AP1G2, MRPS15, ZNF687, MEF2B, UQCRB, CTDNEP1, ELOF1, B3GNT4, PAXIP1, PDCD5, HJV, BRD2, HNRNPA3, TEN1, MRM2, MTIF2, RBSN, RANBP1, RTRAF, MICOS10,
CD79A, BRAT1, C9orf78, GGTLC1, EMC1, TUFM, MRPL28, CERS2, PDSS2, CARS2, IBA57, TEDC2, TAF1D, KRTAP5-3, COX10, FLCN, MRPS25, SREBF2, TEFM, H2BC3, ATP7A, DPH2, TDP2, IPPK, CD2BP2,
MRM3, ZNF479, MRPS30, CDK6, MRPL2, KDM8, ATP5MG, HCCS, ATAD5, SCAF4, GUCA2A, NXT1, FARS2, DPH1, KRT31, NFKBIE, NDRG3, RFK, MRPS28, SLC25A38, MED19, TBL1XR1, NACA2, LRRC37A2, NDE1,
GTF2I, MTFMT, UCN, SEPHS2, CTC1, ABHD11, MNT, FPGS, H3-3B, TPRKB, METTL23, MRPL9, CCDC9, PRADC1, GATAD2A, SCO1, PTCD1, AARS2, MRPL20, NAMPT, PPCDC, DOLPP1, USP14, RAB5C, COX6C,
NSMCE1, UTP14A, CHTF8, TCF7, DNLZ, RASA4, OR10G2, LIPT1, SNRPA, DRAP1, DNAJB11, HUS1, SLC20A1, EFR3A, EIPR1, POT1, BAP1, WARS2, CIT, TAF6L, COASY, MARCHF5, MBNL1, AQP7, TOMM6,
PSTK, WDR73, MED7, NASP, LRRC37A3, HNRNPA2B1, PPIH, POLR1G, NCDN, POLE3, SCNM1, XRCC2, PPCS, KCNQ5, RAB6A, TTC7A, SLC4A1AP, ARID2, MRPL40, DICER1, PRKAG1, RPUSD4, FBXO11, NDRG2, NFRKB,
MRPL18, RBM10, EIF5AL1, BCL6, UROS, RTTN, RIMKLB, LTB4R, SSBP1, KIF22, HEMK2, SLX9, MRPL13, IMMT, EIF4E2, MGAT1, SLC25A5, TWNK, EGR2, UGP2, UFL1, NGRN, NMNAT1, FEM1A, PNISR,
KGD4, TAF13, PAX5, FOXK1, SMARCA4, WDR81, BRCA2, RCC1L, PGLYRP3, LIAS, LLPH, PRORP, CCDC12, LDLRAP1, LIG1, VPS52, PCDHAC1, DHX29, C1QBP, CHCHD3, AURKAIP1, COX6B1, ORC3, MRPL16, CYS1,
MRPL22, LCMT1, NOA1, TAF11, SDHB, TUBG2, KLF16, FAM91A1, STN1, SLC31A1, USP18, OXSM, SDHAF2, COA6, PDSS1, SH3GL1, ZNF143, ZNF580, H3C11, PRRC2A, CARM1, ADAT3, LENG8, ARHGAP45, MRPS31,
BRMS1, SAP130, ACTR5, FOXO1, ATXN10, ANAPC13, TADA1, SLC25A26, DERL1, MED24, REXO2, LARS2, RBPJ, NDUFA13, GCLC, CSK, TUBE1, IGLON5, HMGN1, RNASEH2A, STARD7, MED15, MEAF6, MRPL58, EIF4H,
COX15, GFM2, SETDB1, IDH3A, EBF1, ADRM1, MRPL24, MRPL17, CAMLG, POLR3D, MTERF3, RPIA, H4C5, EP300, MRPS33, POLG, SLC22A17, RNASEH2C, HSD17B10, SUZ12, EEFSEC, LMNA, SEPSECS, GFM1, MRPL23,
MRPL51, INTS15, CTAGE9, SREK1IP1
